# congenital muscular dystrophy-dystroglycanopathy type A10

Organism: Xenopus laevis
Source: Alliance of Genome Resources disease annotations
Evidence codes: IEA electronic annotation

A congenital muscular dystrophy-dystroglycanopathy type A that has material basis in homozygous or compound heterozygous mutation in RXYLT1 on 12q14.2.

Associated genes (1):
- rxylt1.S (ribitol xylosyltransferase 1 S homeolog): implicated via orthology, IEA based on RXYLT1 (Hsa)

Identifier: DOID:0111239
Synonyms: Congenital muscular dystrophy-dystroglycanopathy with brain and eye anomalies, type A10; MDDGA10; Muscular Dystrophy-Dystroglycanopathy (congenital with brain and eye anomalies), Type A, 10
Parent terms: is a congenital muscular dystrophy-dystroglycanopathy type A
